# GO0032836 glomerular basement membrane development

Organism: Homo sapiens
Source: miEAA, miRWalk GO mature

microRNAs (19):
- hsa-miR-193b-3p
- hsa-miR-516a-5p
- hsa-miR-15a-5p
- hsa-miR-23b-3p
- hsa-miR-106b-5p
- hsa-let-7b-5p
- hsa-miR-122-5p
- hsa-miR-16-5p
- hsa-miR-30b-5p
- hsa-miR-212-3p
- hsa-miR-29b-3p
- hsa-miR-155-5p
- hsa-miR-186-5p
- hsa-miR-185-5p
- hsa-miR-10a-5p
- hsa-miR-26b-5p
- hsa-miR-516a-3p
- hsa-miR-124-3p
- hsa-miR-93-5p
